# cell adhesion involved in sprouting angiogenesis

Organism: Mus musculus
Source: Gene Ontology annotations
Aspect: biological process
Evidence codes: ISO sequence orthology; ISS sequence or structural similarity

The attachment of a cell, either to another cell or to an underlying substrate such as the extracellular matrix, via cell adhesion molecules that contributes to the formation of a blood vessel network.

Genes annotated directly (1):
- Rtn4 (reticulon 4): involved in, ISO; ISS

Identifier: GO:0120078
Synonyms: cell adhesion involved in blood vessel anastomosis
Parent terms: is a cell adhesion; part of angiogenic sprout fusion
